Organism: Homo sapiens
Source: ChEA3 tissue library, heart
Content: genes co-expressed with the factor in samples of this tissue

Co-expressed genes (300):
NUMBL XBP1 COMT ATF4 POLR3H TNFRSF1A SYS1 TTC7A TMEM81 CEBPB BID JTB TMEM243 SIRT7 OSGIN1 CDR2L TMEM79 SFT2D1 SHROOM1 P4HA2 CDC42EP2 OSER1 SNX33 PHLDA3 RER1
PXDC1 NADK GNPTG SRXN1 LENG9 MED10 C8orf76 MTHFD2 KCNJ14 CCDC71L AP3S1 BEST1 RNF41 SYVN1 PID1 COA8 NNMT SPART TSHZ3 NR2C2AP NAIF1 SDF2 CARS1 NXT1 LYSMD2
TRMT61A JOSD1 CACYBP LATS2 HSBP1L1 ABHD4 KDSR IL10RB TNIP2 FDX2 ARPC4 ABCA17P JAGN1 OAZ1 MKNK2 METRNL CEBPD MOCOS SERP1 TENT4B TBPL1 ZBTB7A VCF1 ORMDL2 SLC35F6
ALG2 RNF114 PLEKHO2 GCLM POLR2L YDJC GLTP SLC66A3 REXO4 MPZL1 COMMD5 YIPF2 NMI TXN SLC35C1 CNIH1 CSF1 CRK EIF2S2 TPRA1 PTGIR CXCR5 PNO1 GOLT1B CNP
ABHD15 SEC61B CTBP2 RP4-583P15.15 CEBPG GRB10 DERL2 APC2 CALHM2 SHFL RNF7 SPATA2 SARS1 CD63 TMEM43 FTSJ1 TREX2 SLC1A5 ALG1 TSPO LAMP1 PIP5KL1 SRPRB RNF135 PSMA7
ASPHD2 TMEM250 CFAP300 SPR TOLLIP ALG3 AVEN ZDHHC24 NAA10 MCUB ETHE1 GGCX VPS4A MMP17 TMEM165 SERTAD1 RPL17P50 ALG5 UBTD1 LRP11 BLOC1S3 SMIM14 SLC35H1 EI24 P4HA1
STX2 MIER2 GLB1L TBC1D20 TAS1R3 SESN2 BLOC1S2 LTBR SELENOM RABEPK ARF6 TBX19 LPAR1 HTATIP2 NBL1 SPATS2L WIPF2 MRPL18 DDX27 PLOD3 ARL4D SCAMP2 STAT6 MID1IP1 TMCO1
ALG12 CDC42EP1 RPS27L AIDA LGALS1 TMEM115 CENPBD2P PIP4P1 BTBD6 TMEM54 APRT KDELR2 TRAPPC5 ERP44 VKORC1 RNF187 KLHL26 RPS19BP1 S100A11 PHETA2 ISY1 TMEM150A RGS10 JADE2 ANO10
DYNLT4 CCM2 GALNS PLK3 RHOG ARFIP2 MGAT1 EMC8 LTB4R2 FEZ1 MIEN1 CAMKK2 RBCK1 CDKN1A FAM114A1 KCMF1 EHD2 PUSL1 DNASE2 GMPPB TIMM29 TXNL4A TFE3 S100A3 GPAT4
AP5Z1 PDLIM4 NDEL1 RP11-33O4.2 CEP15 UBE2Z PHAX C11orf24 AAGAB ITGB5 STX5 GPR137 NDUFAF2 MESD TBL2 PI4K2A C2CD2L OAF DUSP14 SLC25A43 S100A10 GJC2 RHEB MRPL52 GNL1
YIF1A GNA11 OSTF1 BSDC1 CLMP NQO1 SGPP1 GMPPA RCE1 ALDH1L2 DCTD SSTR1 ATP6V1E2 PEF1 RAB1A TRAPPC3 FTL CCNY CHCHD1 ACTN4 CNIH4 TBC1D24 DNLZ SYNC FBLN2
DDA1 PRDX6 HDAC7 ABCF2 ELL PDCD2 C6orf132 GLRX CST3 RUSC2 BRI3 POLR2F PSENEN LIME1 AKT1S1 TMEM140 TMEM268 MMP19 FYN TICAM1 SLC52A2 ROM1 RUNX1 TRIM16 ARMC12

Transcription factor: JDP2 (Jun dimerization protein 2)
